GO term: growth plate cartilage development
Species: Sus scrofa
Database: Gene Ontology annotations
Description: The process whose specific outcome is the progression of the cartilage that will provide a scaffold for mineralization of endochondral bones as they elongate or grow.
Identifier: GO:0003417
Parent terms: is a cartilage development involved in endochondral bone morphogenesis; is a connective tissue development; part of endochondral bone growth
Child terms with annotated genes: growth plate cartilage chondrocyte differentiation (4); growth plate cartilage chondrocyte proliferation (3)
Aspect: biological process
Evidence codes: IEA electronic annotation

Genes annotated directly (1):
- NPR2 (natriuretic peptide receptor 2): involved in, IEA

Further genes annotated to more specific terms (5):
ATF2, NPPC, RARG, CER1, SOX9
